# Leukemia_Klein01_23genes

Organism: Homo sapiens
Source: GeneSigDB
Tissue: Leukemia
Study organism: Human
Platform: affy_HG-U95A
Source paper: PMID 11733577, Figure21

Figure 2. Identification of genes differentially expressed in M- and UM-CLLs

Genes (23):
CLEC2B, KLK2, FGL2, LY6G6D, NENF, RBMS3, TNFRSF8, LDOC1, BCL7A, DPP4, COBLL1, CERS6, AKAP12, TPM2, APOBEC3G, SEPTIN10, CALR, IGHV4-31, CRY1, DMD, KCNG1, WSB2, LPL
